Organism: Homo sapiens
Source: miEAA, miRWalk GO mature

microRNAs (95):
hsa-let-7b-5p, hsa-let-7c-5p, hsa-let-7e-5p, hsa-miR-1-3p, hsa-miR-103a-3p, hsa-miR-106a-5p, hsa-miR-106b-5p, hsa-miR-107, hsa-miR-10b-5p, hsa-miR-122-5p, hsa-miR-1229-3p, hsa-miR-1236-3p, hsa-miR-124-3p, hsa-miR-1258, hsa-mir-1258, hsa-miR-125b-5p, hsa-miR-126-5p, hsa-miR-128-3p, hsa-miR-1296-5p, hsa-miR-1301-3p, hsa-miR-132-3p, hsa-miR-133a-3p, hsa-miR-142-3p, hsa-miR-149-5p, hsa-miR-152-3p,
hsa-miR-155-5p, hsa-miR-15b-5p, hsa-miR-16-5p, hsa-miR-17-5p, hsa-miR-181a-5p, hsa-miR-186-5p, hsa-miR-188-5p, hsa-miR-18a-5p, hsa-miR-192-5p, hsa-miR-193b-3p, hsa-miR-199a-3p, hsa-miR-204-5p, hsa-miR-20a-5p, hsa-miR-21-5p, hsa-miR-215-5p, hsa-miR-216a-5p, hsa-miR-218-5p, hsa-miR-219a-5p, hsa-miR-221-3p, hsa-miR-224-5p, hsa-miR-23b-3p, hsa-miR-25-3p, hsa-miR-26b-5p, hsa-miR-296-3p, hsa-miR-29b-3p,
hsa-miR-30a-3p, hsa-miR-30a-5p, hsa-miR-30b-5p, hsa-miR-30e-3p, hsa-miR-320a-3p, hsa-miR-324-3p, hsa-miR-324-5p, hsa-mir-328, hsa-miR-328-3p, hsa-miR-330-3p, hsa-miR-331-3p, hsa-miR-335-5p, hsa-miR-339-5p, hsa-miR-33a-5p, hsa-miR-342-3p, hsa-miR-34a-5p, hsa-miR-361-5p, hsa-miR-3691-5p, hsa-miR-373-3p, hsa-miR-375-3p, hsa-miR-378a-3p, hsa-miR-423-5p, hsa-miR-484, hsa-miR-503-5p, hsa-mir-520c,
hsa-miR-520c-3p, hsa-miR-608, hsa-miR-615-3p, hsa-miR-663a, hsa-miR-671-3p, hsa-miR-671-5p, hsa-miR-708-5p, hsa-miR-744-5p, hsa-miR-760, hsa-miR-766-3p, hsa-miR-877-5p, hsa-miR-9-5p, hsa-miR-92a-3p, hsa-miR-93-3p, hsa-miR-935, hsa-miR-940, hsa-miR-941, hsa-miR-96-5p, hsa-miR-98-5p, hsa-miR-99a-5p

microRNA set: GO0030203 glycosaminoglycan metabolic process
